# TSC22D1 (TSC22 domain family member 1)

Organism: Homo sapiens
Source: TFLink, small- and large-scale evidence

Targets (1):
- CNP (2',3'-cyclic nucleotide 3' phosphodiesterase)
